Organism: Drosophila melanogaster
Source: Gene Ontology annotations
Aspect: molecular function
Evidence codes: IBA biological aspect of ancestor; IDA direct assay; IMP mutant phenotype; ISS sequence or structural similarity

Genes annotated directly (8):
- cos (costa): enables, IMP (has input ci; part of negative regulation of smoothened signaling pathway) PMID:11090136
- Su(fu) (Suppressor of fused): enables, IMP (has input ci; part of negative regulation of smoothened signaling pathway) PMID:11090136; IMP (has input ci; part of negative regulation of smoothened signaling pathway) PMID:24413177; IDA (has input ci) PMID:25941387; IDA (has input ci; part of negative regulation of smoothened signaling pathway) PMID:26271100; 2 more
- melt (melted): enables, IMP (has input foxo) PMID:16054033
- CG34133 (uncharacterized protein): enables, IBA
- 14-3-3zeta (14-3-3zeta): enables, IDA (has input yki; part of positive regulation of hippo signaling) PMID:19900439
- CG6700 (uncharacterized protein): enables, ISS
- CG6674 (uncharacterized protein): enables, IBA
- 14-3-3epsilon (14-3-3epsilon): enables, IDA (has input yki; part of positive regulation of hippo signaling) PMID:19900439

Further genes annotated to more specific terms (17):
sog, edl, CG14105, Psi, Drep1, ex, comm, hid, TER94, asRNA:CR11538, Pax, cact, jub, CG9044, Cpn, Ptp61F, Cdk12

GO term: molecular sequestering activity
Binding to a specific molecule to prevent it from interacting with other partners or to inhibit its localization to the area of the cell or complex where it is active.
Identifier: GO:0140313
Parent terms: is a molecular_function
Child terms with annotated genes: protein sequestering activity (16); metal ion sequestering activity (1)
